GO term: S100A9 complex
Species: Homo sapiens
Database: Gene Ontology annotations
Description: A protein complex composed of a S100A9 dimer and capable of binding to toll-like receptor 4 (TLR4) and the receptor for advanced glycation end products (RAGE) initiating signal transduction through NF-kappa-B pathways. Transports arachidonic acid between the cytosol and the NADPH oxidase complex at the plasma membrane in neutrophils as part of an inflammatory signal cascade leading to an oxidative burst. Complexes with microtubules to increase cell motility.
Identifier: GO:1990662
Synonyms: S100A9 homodimer
Parent terms: is a transmembrane transporter complex
Aspect: cellular component
Evidence codes: IPI physical interaction

Genes annotated directly (1):
- S100A9 (S100 calcium binding protein A9): part of, IPI PMID:11851337
